microRNA set: ZACN
Species: Homo sapiens
Database: miEAA, NPInter mature

microRNAs (16):
hsa-miR-10a-3p hsa-miR-10b-3p hsa-miR-125a-3p hsa-miR-125b-5p hsa-miR-1298-5p hsa-miR-135b-5p hsa-miR-212-5p hsa-miR-216a-3p hsa-miR-331-3p hsa-miR-339-5p hsa-miR-342-3p hsa-miR-363-5p hsa-miR-425-5p hsa-miR-4319 hsa-miR-502-5p hsa-miR-96-5p
